# Non-obstructive azoospermia

Organism: Homo sapiens
Source: DisGeNET, all sources
Class: Disease or Syndrome

Score 0.1 to 0.3 (72):
- CFTR (CF transmembrane conductance regulator)
- TEX11 (testis expressed 11)
- DAZ1 (deleted in azoospermia 1)
- HLA-DRA (major histocompatibility complex, class II, DR alpha)
- RBMY1A1 (RNA binding motif protein Y-linked family 1 member A1)
- SOX5 (SRY-box transcription factor 5)
- SYCP3 (synaptonemal complex protein 3)
- FANCM (FA complementation group M)
- ZMYND15 (zinc finger MYND-type containing 15)
- KISS1R (KISS1 receptor)
- SYCE1 (synaptonemal complex central element protein 1)
- TDRD9 (tudor domain containing 9)
- MEIOB (meiosis specific with OB-fold)
- SOHLH1 (spermatogenesis and oogenesis specific basic helix-loop-helix 1)
- CFB (complement factor B)
- CYP21A2 (cytochrome P450 family 21 subfamily A member 2)
- DMRT1 (doublesex and mab-3 related transcription factor 1)
- DNMT3B (DNA methyltransferase 3 beta)
- DUSP6 (dual specificity phosphatase 6)
- FAT1 (FAT atypical cadherin 1)
- FGF8 (fibroblast growth factor 8)
- FGFR1 (fibroblast growth factor receptor 1)
- NR5A1 (nuclear receptor subfamily 5 group A member 1)
- GNRH1 (gonadotropin releasing hormone 1)
- GNRHR (gonadotropin releasing hormone receptor)
- HLA-DRB9 (major histocompatibility complex, class II, DR beta 9 (pseudogene))
- ANOS1 (anosmin 1)
- KISS1 (KiSS-1 metastasis suppressor)
- MOBP (myelin associated oligodendrocyte basic protein)
- NPAS2 (neuronal PAS domain protein 2)
- MAPK6 (mitogen-activated protein kinase 6)
- PTK2 (protein tyrosine kinase 2)
- PTPRD (protein tyrosine phosphatase receptor type D)
- TAC3 (tachykinin precursor 3)
- TACR3 (tachykinin receptor 3)
- TAF4B (TATA-box binding protein associated factor 4b)
- TSPY1 (testis specific protein Y-linked 1)
- XRCC2 (X-ray repair cross complementing 2)
- USP9Y (ubiquitin specific peptidase 9 Y-linked)
- DDX3Y (DEAD-box helicase 3 Y-linked)
- MARCO (macrophage receptor with collagenous structure)
- FGF17 (fibroblast growth factor 17)
- HS6ST1 (heparan sulfate 6-O-sulfotransferase 1)
- PLCH2 (phospholipase C eta 2)
- TSBP1 (testis expressed basic protein 1)
- TDRKH (tudor and KH domain containing)
- CHSY1 (chondroitin sulfate synthase 1)
- NSMF (NMDA receptor synaptonuclear signaling and neuronal migration factor)
- CHD7 (chromodomain helicase DNA binding protein 7)
- WDR11 (WD repeat domain 11)
- TEX15 (testis expressed 15, meiosis and synapsis associated)
- TEX14 (testis expressed 14, intercellular bridge forming factor)
- BTNL2 (butyrophilin like 2)
- DAZ3 (deleted in azoospermia 3)
- DAZ2 (deleted in azoospermia 2)
- DAZ4 (deleted in azoospermia 4)
- PROK2 (prokineticin 2)
- GALNT12 (polypeptide N-acetylgalactosaminyltransferase 12)
- SLCO5A1 (solute carrier organic anion transporter family member 5A1)
- SPRY4 (sprouty RTK signaling antagonist 4)
- PROKR2 (prokineticin receptor 2)
- KLHL10 (kelch like family member 10)
- NANOS1 (nanos C2HC-type zinc finger 1)
- LINC01829 (long independently transcribed non-coding RNA 1829)
- NALF1 (NALCN channel auxiliary factor 1)
- NPAS2-AS1 (NPAS2 antisense RNA 1)
- IL12A-AS1 (IL12A antisense RNA 1)
- LINC02269 (long independently transcribed non-coding RNA 2269)
- TSBP1-AS1 (TSBP1 and BTNL2 antisense RNA 1)
- LINC02150 (long independently transcribed non-coding RNA 2150)
- LINC01828 (long independently transcribed non-coding RNA 1828)
- LINC02277 (long independently transcribed non-coding RNA 2277)

Score below 0.1, mostly text-mined (96):
AZF1, MTHFR, BRD2, HLA-DRB1, MLH1, PEX10, PRM1, WT1, STAG3, GAPDHS, DDX4, KDM3A, ACR, PARP1, AGRP, ART3, BCL2, BRDT, ENTPD6, CDC20, CDK2, CHD2, CYP19A1, ACE, DCX,
TSC22D3, F2R, FSHR, GNAO1, NR3C1, H1-4, HCRT, HLA-DPB1, ICAM1, IGF2, MARCKS, MSH5, MTR, MTRR, OAT, PABPC3, SEMG1, SHOX, STAR, TGM4, TP53, USF1, VIM, XRCC1, FKBP6,
PROM1, NR1I2, MBD2, RNF8, ARTN, ABCB6, GTF2A1L, SOX30, DMC1, CLCA4, VCX, PABPC1, DDX25, RIN2, PRMT6, SIRPG, NXF2, PTBP2, ACE2, FKBPL, BOLL, SLC52A2, USP26, MND1, HORMAD1,
SEPTIN12, SPATA25, RBM45, SIRPA, PIWIL4, PWAR1, HORMAD2, MEI1, RNF212, NANOS3, SPEM1, RBMY1D, MIR188, MIR19B1, MIR210, MIR34C, MIR7-1, PGAM4, CCDC157, NXF2B, CD24

UMLS: C4021107
